Set: PMC6078963-41467 2018 5311 MOESM5 ESM.xlsx-48h KD UP Vs ATAC-z E O To
Species: Homo sapiens
Database: Enrichr library Rummagene signatures
Study: PMC6078963
Set type: gene sets mined from supplementary tables of open-access papers
Resource: https://rummagene.com/

Labelled up (618):
AACS, AARS2, AATF, ABCB4, ABCC4, ABCD4, ABCF1, ABCF3, ABT1, ACOX3, ACTR5, ADAMTS3, ADAMTSL5, ADAT3, ADCK1, ADGRV1, ADPRM, ADRB1, AGK, ALDH1A2, ALKBH6, ALKBH8, ALPL, AMT, ANGPTL3,
ANGPTL6, ANGPTL7, ANKZF1, ANXA13, ANXA6, APLP2, APOA2, APOF, ARFGAP1, ARHGEF37, ARPP21, ASCC3, ASPN, ASPNAT, ATP13A1, ATP2A1, ATPAF2, ATRIP, BAG3, BATF3, BBS7, BCAN, BDNF, BMS1, BNC1,
BNC2, BTAF1, C2CD2, C6, CAD, CAMK2N2, CARNMT1, CASQ2, CCDC120, CCDC80, CCNG1, CD151, CDC42EP3, CDH15, CDH17, CDH6, CDK16, CDK6, CDK8, CDKAL1, CDKN1A, CDNF, CEBPD, CEBPZ, CELSR2,
CEP97, CFH, CFL2, CGREF1, CHAD, CHRND, CHRNE, CHRNG, CILP, CILP2, CLCF1, CLIP2, CLU, CLYBL, CMC2, CNOT7, COG4, COL11A2, COL9A2, COL9A3, CPED1, CREB3L1, CREG2, CRIP3, CRLS1,
CSPG4, CTTN, CUTC, CXADR, CXCL14, CYB5R4, CYP26C1, CYP51A1, CYYR1, DAG1, DARS2, DCLRE1C, DDX10, DDX20, DDX27, DDX31, DDX54, DDX55, DEGS2, DHRS7B, DHTKD1, DHX30, DHX9, DLAT, DNAJB4,
DNAJC10, DNAJC21, DNAJC24, DNTTIP2, DOCK5, DOHH, DPH5, DPH6, DPYSL4, DTWD1, DUS4L, DYSF, ECE1, ECSIT, EDN2, EED, EEF2KMT, EFNB1, EGF, EGR3, EGR4, EHMT2, EIF2B5, EIF2D, ELAC2,
ELMO3, ELP1, ELP3, ELP4, EMC1, EMSY, ENKUR, ENTREP2, EPB41L4A, EPRS1, ESF1, EXOSC5, EXTL2, EYA4, F5, FAHD1, FAM86B1, FAM86B2, FAN1, FASTK, FBLN2, FBXL22, FGF3, FITM1, FLNA,
FLRT3, FOCAD, FOXA1, FOXI1, FOXI2, FOXK2, FSTL3, FXR2, FXYD1, GAREM1, GAS2L1, GATA5, GATB, GATM, GBP1, GBP2, GBP3, GCN1, GEMIN5, GFPT2, GLI1, GMPR, GNL2, GNL3L, GPC4,
GPR19, GPR63, GSPT1, GTPBP2, GUF1, HAND2, HAS2, HEATR1, HEATR3, HEATR5B, HEMK1, HGH1, HHIP, HK2, HLCS, HMCN1, HNF4A, HP, HPDL, HPR, HSD17B2, HSPB7, HSPB9, HSPG2, HTR2B,
IARS1, ICE1, IDE, IDH3G, IFRD2, IGDCC3, IGFBP3, IGSF9B, IL4, IMP4, INS, INTS5, IP6K1, IPO13, IPO4, IPO8, IPPK, ISG15, ISG20, ISM1, ITGA10, ITGA4, ITGB7, JADE3, JMJD6,
JPH2, KANK1, KAT2A, KDM4C, KDM5A, KDR, KDSR, KIF7, KRT18, LAMA4, LAMA5, LAMB2, LAMC1, LAP3, LEF1, LEPR, LIPT2, LNX1, LOXL1, LPL, LRPPRC, LRRC20, LRRN1, LRRN3, LTBP1,
LTBP3, LTK, LYRM1, MAPK9, MAST3, MBLAC1, MCAT, MDM2, MED18, MEGF10, MEOX1, MET, METAP1, METTL15, METTL15P1, METTL21A, METTL25B, METTL9, MGLL, MKS1, MMAA, MMACHC, MMP2, MOCS3, MON1A,
MORC2, MOXD1, MPHOSPH10, MPV17L2, MRPL2, MRPL46, MRPL49, MRPS23, MRRF, MRTO4, MSH3, MSTO1, MTERF1, MTFR1L, MTG1, MTHFD1L, MTHFR, MTHFS, MTR, MUSK, MVK, MYF5, MYH14, MYL10, MYL7,
MYOC, MYOD1, MYOF, MYOG, NAA25, NALF1, NANP, NAT10, NCBP3, NDUFAF6, NDUFAF7, NEB, NEK8, NELFA, NEXN, NFXL1, NGEF, NIPA1, NLE1, NMD3, NMT2, NOA1, NOAZFP, NOC2L, NOC3L,
NOL10, NOL11, NOM1, NOP58, NOP9, NPNT, NR2C2AP, NSUN5, NSUN5P2, NT5DC1, NTPCR, NUDT6, NUFIP1, NUP155, NUP205, NUP210, OCIAD2, OGFOD1, OPTC, ORC3, OVOL1, OXNAD1, PACS2, PAK1IP1, PALLD,
PARP3, PARP4, PCBP4, PCDH19, PCGF1, PDCD11, PDE12, PDF, PDGFC, PDHX, PDLIM7, PES1, PFDN2, PFKFB1, PGM2L1, PHB1, PHLDA2, PHLDA3, PIGR, PITRM1, PKP4, PLCG1, PLCXD3, PLEKHG4, PLOD2,
PLPP7, PLTP, PMPCA, POLG2, POLR1A, POLR1B, POLR1C, POLR1H, POLR3B, POLR3D, POLR3E, POLR3H, POMGNT1, POMT1, POP4, POP5, POPDC1, PPP1R14C, PPP1R21, PPP4R1, PRDM8, PRMT2, PRMT3, PRMT5, PRMT6,
PRMT7, PRMT9, PRPF6, PRSS12, PSPH, PTCD3, PTCH1, PTCH2, PTGFRN, PTPN12, PTRH1, PUS1, PUS3, PUS7, PUSL1, PXDN, PXMP2, QRSL1, QSOX2, RAB12, RAD17, RARS1, RARS2, RASGRP4, RBL2,
RBM34, RD3, REM2, RFX4, RFX7, RIOK1, RIOK2, RND2, RPAP1, RPAP2, RPAP3, RPP25L, RPP40, RPUSD2, RRAS2, RRN3, RRN3P2, RRP1, RRP12, RRP7A, RRP7BP, RRP9, RRS1, RSPO1, RTCB,
RTN4IP1, RTN4R, SAAL1, SARS2, SAXO2, SCRIB, SDAD1, SDF2, SEH1L, SEMA3C, SEMA3E, SENP5, SERPIND1, SESN3, SFXN1, SGCA, SHISA4, SHKBP1, SIPA1L3, SIRT5, SKIC3, SLA, SLC12A2, SLC23A2, SLC25A27,
SLC33A1, SLC39A5, SLC5A9, SLC7A1, SLIT2, SLIT3, SMG1, SMYD5, SNAP91, SNTA1, SNX30, SOX10, SPEF2, SRD5A1, SRPX2, SRRD, STAB2, STAMBPL1, STAR, STEAP4, STRA6, SURF6, TAGLN, TARS1, TAT,
TBC1D19, TBC1D2B, TBL3, TBX18, TCAP, TENM4, TGS1, THNSL1, THOC5, THUMPD3, THYN1, TIMCC, TIMM50, TIMM8A, TMBIM1, TMEM120B, TMEM161A, TMEM161B, TMEM186, TMEM223, TMEM242, TMEM260, TMEM38A, TMEM67, TNC,
TNFAIP6, TNPO3, TONSL, TP53, TRAP1, TRIM24, TRIT1, TRMT1, TRMT13, TRMT2A, TRMT44, TRMT5, TRMT6, TSEN2, TSPAN11, TSR1, TSTD2, TTC21B, TTC27, TTC4, TTC8, TTI1, TTLL12, TUBB6, TWIST2,
UBLCP1, UGGT2, UPB1, URB1, USH1C, USP13, USP40, UTP11, UTP18, UTP20, UTP23, UTP25, UTP3, UTP4, VANGL1, VARS2, VMP1, WARS2, WDR12, WDR3, WDR36, WDR43, WDR54, WDR73, WDR75,
WDR89, WFDC1, WIF1, WNT5B, WRNIP1, XDH, XPO4, XPOT, YARS1, YRDC, ZBTB37, ZC3H7A, ZDHHC7, ZIC5, ZMYM4, ZNF319, ZNF385A, ZNHIT6
